Organism: Rattus norvegicus
Source: Reactome, Enrichment Map gene sets
Note: members projected from human orthologs

Genes (75):
Psmc6, Psmd8, Ap2a2, Psmb7, Fzd8, Ap2s1, Wnt1, Smurf1, Psmb4, Psmc4, Psma5, Ap2m1, Psma1, Ap2a1, Pard6a, Psma4, Psmd2, Ror2, Psmb1, Daam1, Fzd6, Wnt11, Wnt4, Dvl2, Psmb3,
Psmc1, Psmc5, Ap2b1, Pfn1, Ubbl1, Ubb, Psmb6l1, Rps27a, Rac1, Fzd1, Cltb, Psma6, Prkcb, Ror1, Psmd6, Psmb5, Prickle1, Psmd13, Clta, Dvl1, Psmd12, Adrm1, Dvl3, Psmb6, Rac2,
Prkcg, Prkca, Wnt5a, Psmd7, Wnt5b, Ubc, Fzd5, Psmd11, Fzd7, Fzd2, Psmb2, Fzd3, Psma3, Psmc2, Psmd3, Psma2, Cltc, Rhoa, Psmd1, Psmd14, Smurf2, Psmc3, Fzd4, Psma7, Arrb2

Pathway: PCP CE pathway
Identifier: R-RNO-4086400.1
